Transcription factor: Dnmt3b (DNA methyltransferase 3B)
Organism: Mus musculus
Source: TFLink, small- and large-scale evidence (part 1 of 3)

Targets (7227):
1600014C23Rik, 1700001J03Rik, 1700001O22Rik, 1700009N14Rik, 1700010B08Rik, 1700012B07Rik, 1700013D24Rik, 1700018F24Rik, 1700019A02Rik, 1700020N01Rik, 1700028K03Rik, 1700031F05Rik, 1700056E22Rik, 1700069L16Rik, 1700086D15Rik, 1700109H08Rik, 1700113H08Rik, 1700122O11Rik, 1700128F08Rik, 1810010H24Rik, 2310003L06Rik, 2310009B15Rik, 2310022A10Rik, 2310033P09Rik, 2310057M21Rik,
2410002F23Rik, 2610008E11Rik, 2610042L04Rik, 2700049A03Rik, 2900026A02Rik, 3100002H09Rik, 3110001I22Rik, 3110018I06Rik, 3425401B19Rik, 3830408C21Rik, 4921528I07Rik, 4930442H23Rik, 4930447A16Rik, 4930474N05Rik, 4930503B20Rik, 4930503L19Rik, 4930519G04Rik, 4930523C07Rik, 4930544G11Rik, 4930555F03Rik, 4931422A03Rik, 4932414N04Rik, 4933414I15Rik, 4933427D14Rik, 4933427I04Rik,
4933428M09Rik, 5730522E02Rik, 6430548M08Rik, 7530416G11Rik, 8030441M13Rik, 9130008F23Rik, 9130213A22Rik, 9230112D13Rik, 9330159F19Rik, 9430015G10Rik, 9430069I07Rik, 9630041A04Rik, A130057D12Rik, A630010A05Rik, A630073D07Rik, A730049H05Rik, A830005F24Rik, A930002H24Rik, A930009A15Rik, Aacs, Aadacl2fm1, Aadacl4, Aadacl4fm2, AAdacl4fm3, Aadacl4fm5,
Aadat, Aamdc, Aamp, Aanat, Aars1, Aars2, Aarsd1, Aasdh, Aass, Aatf, Aatk, Abat, Abca1, Abca12, Abca16, Abca17, Abca3, Abca4, Abca5, Abca7, Abcb10, Abcb5, Abcb6, Abcb8, Abcb9,
Abcc1, Abcc10, Abcc2, Abcc5, Abcc6, Abcc8, Abcd3, Abcf1, Abcf3, Abcg2, Abcg5, Abhd12, Abhd13, Abhd16a, Abhd3, Abhd4, Abhd6, Abi1, Abi3, Ablim1, Abr, Abraxas2, Abtb2, Abtb3, Acaa1a,
Acaa1b, Acaca, Acad10, Acad11, Acad12, Acad9, Acadl, Acadm, Acadvl, Acap1, Acap3, Acbd3, Acbd4, Acbd5, Acbd6, Accs, Accsl, Acd, Acer1, Acer2, Acin1, Ackr4, Acly, Aco1, Aco2,
Acot1, Acot11, Acot5, Acot7, Acot8, Acox3, Acp6, Acrbp, Acsbg1, Acsf2, Acsl1, Acsl3, Acsl4, Acsl5, Acsl6, Acsm2, Acsm4, Acss1, Acss2, Actg2, Actl11, Actl6a, Actl7b, Actn4, Actr1a,
Actr1b, Actr3, Actr5, Acvr1, Acvrl1, Acy1, Acyp1, Adad1, Adad2, Adam11, Adam12, Adam15, Adam17, Adam18, Adam22, Adam24, Adam32, Adam33, Adam34l, Adam5, Adamts1, Adamts10, Adamts15, Adamts17, Adamts2,
Adamts20, Adamts4, Adamts7, Adamtsl1, Adamtsl2, Adamtsl4, Adap2, Adar, Adarb2, Adat1, Adck1, Adck2, Adck5, Adcy3, Adcy7, Add1, Add2, Adgra2, Adgrb2, Adgrb3, Adgre1, Adgre4, Adgre5, Adgrf3, Adgrf4,
Adgrl2, Adgrv1, Adh7, Adi1, Adm2, Adora3, Adprh, Adprhl1, Adprm, Adra1b, Adss2, Aebp2, Aen, Afap1, Afap1l2, Afdn, Aff1, Aff2, Aff4, Afg2a, Afg3l1, Afp, Aftph, Agap3, Agbl4,
Agbl5, Agk, Agpat1, Agpat3, Agpat4, Agps, Agrn, Agrp, Agtpbp1, Ahctf1, Ahcyl1, Ahcyl2, Ahdc1, Ahi1, Ahnak2, Ahrr, AI182371, AI606181, Aida, Aif1, Aif1l, Aifm1, Aifm2, Aifm3, Aig1,
Aim2, Aimp1, Aire, Ak1, Ak2, Ak3, Ak6, Akap13, Akap7, Akap9, Akip1, Akirin1, Akirin2, Akr1a1, Akr1b1, Akr1b10, Akr1c14, Akr1c18, Akr1e1, Akt1, Akt2, Aktip, Alas1, Aldh16a1, Aldh18a1,
Aldh1a1, Aldh1a2, Aldh1a3, Aldh1l1, Aldh1l2, Aldh2, Aldh3a2, Aldh9a1, Aldoa, Aldoc, Alg1, Alg13, Alg2, Alg8, Alg9, Alkbh1, Alkbh7, Alms1, Alox5ap, Aloxe3, Alpk2, Alpl, Amdhd2, Amfr, Amigo3,
Amotl2, Ampd2, Amph, Amy1, Amz2, Anapc1, Anapc11, Anapc15-ps, Anapc4, Anapc5, Angel1, Angel2, Angpt2, Angptl2, Angptl6, Ank, Ank1, Ank2, Ank3, Ankdd1b, Ankef1, Ankfy1, Ankhd1, Ankib1, Ankle1,
Ankle2, Ankrd11, Ankrd13a, Ankrd13b, Ankrd13c, Ankrd16, Ankrd17, Ankrd23, Ankrd24, Ankrd26, Ankrd27, Ankrd33b, Ankrd34a, Ankrd35, Ankrd39, Ankrd40cl, Ankrd42, Ankrd44, Ankrd48, Ankrd50, Ankrd6, Ankrd9, Anks1, Anks1b, Ankzf1,
Ano1, Ano4, Ano9, Anp32a, Anp32e, Antkmt, Anxa10, Anxa11, Anxa2, Anxa3, Anxa4, Anxa5, Anxa9, Aoc1l3, Aoc2, Aopep, Aox4, Ap1ar, Ap1b1, Ap1g1, Ap1g2, Ap1m1, Ap2m1, Ap3m2, Ap4b1,
Ap4e1, Ap4m1, Ap5z1, Apaf1, Apba3, Apbb1, Apbb1ip, Apbb2, Apbb3, Apc, Apela, Apip, Aplp1, Apmap, Apoa1, Apobec1, Apobec2, Apobec3, Apobr, Apod, Apoh, Apol7e, Apol8, Appbp2, Appl1,
Appl2, Aptx, Aqp4, Aqp7, Araf, Arap1, Areg, Arel1, Arf2, Arf4, Arf5, Arfgap1, Arfgef1, Arfgef2, Arfip1, Arfip2, Arfrp1, Arhgap1, Arhgap12, Arhgap18, Arhgap21, Arhgap22, Arhgap23, Arhgap24, Arhgap25,
Arhgap26, Arhgap27, Arhgap28, Arhgap29, Arhgap32, Arhgap39, Arhgap44, Arhgap5, Arhgap9, Arhgdia, Arhgdig, Arhgef1, Arhgef10, Arhgef10l, Arhgef16, Arhgef17, Arhgef18, Arhgef19, Arhgef2, Arhgef26, Arhgef3, Arhgef40, Arhgef6, Arhgef7, Arid1a,
Arid2, Arid3a, Arid3b, Arid4b, Arid5a, Arih2, Arl14ep, Arl14epl, Arl5a, Arl5b, Arl6ip4, Armc1, Armc10, Armc12, Armc3, Armc6, Armc8, Armc9, Armcx1, Arnt, Arpc5, Arpc5l, Arrb1, Arrdc5, Arsg,
Arsj, Art2b, Art4, Art5, Artn, Arv1, Asah1, Asap1, Asb5, Asb7, Ascc3, Ascl4, Ascl5, Asf1b, Ash1l, Ash2l, Asl, Asns, Asnsd1, Aspa, Asph, Aspscr1, Asrgl1, Aste1, Asxl2,
Atad2b, Atad3a, Atad5, Ate1, Atf1, Atf2, Atf7, Atf7ip, Atg10, Atg13, Atg16l1, Atg16l2, Atg2a, Atg3, Atg4b, Atg4c, Atg7, Atg9b, Atic, Atl3, Atm, Atmin, Atoh1, Atosa, Atp10d,
Atp11a, Atp11b, Atp13a4, Atp1a1, Atp1a3, Atp1a4, Atp1b1, Atp1b3, Atp2b1, Atp2b2, Atp2c1, Atp5f1a, Atp5f1b, Atp5f1d, Atp5mc1, Atp5mc3, Atp5mf, Atp5pd, Atp5pf, Atp5po, Atp6v0a1, Atp6v0a4, Atp6v0d1, Atp6v1b2, Atp6v1c2,
Atp6v1f, Atp6v1g2, Atp7a, Atp8a1, Atp8b2, Atp8b4, Atp9b, Atpaf1, Atr, Atrip, Atrx, Atxn2, Atxn2l, Atxn3, Atxn7l1, AU040320, Aunip, Auts2, Avp, AW146154, Axdnd1, Azi2, B130006D01Rik, B230104I21Rik, B3galnt1,
B3galt4, B3galt6, B3gat1, B3glct, B4galnt2, B4galt3, B4galt4, B4gat1, B9d1, B9d2, Baalc, Babam1, Bag2, Bag3, Bag4, Bag6, Bahd1, Baiap3, Bank1, Banp, Bap1, Barhl1, Barx1, Basp1, Batf3,
Baz1a, Baz1b, Baz2b, Bbc3, Bbs2, Bbs4, Bbs5, Bbs9, Bbx, BC024139, BC034090, BC035044, BC048562, BC048679, BC106179, Bcam, Bcap29, Bcar1, Bcar3, Bcas1, Bcas3, Bcat1, Bcat2, Bccip, Bche,
Bckdhb, Bckdk, Bcl11a, Bcl2, Bcl2l14, Bcl2l15, Bcl3, Bcl6, Bcl7a, Bclaf1, Bcs1l, Bdh1, Bdh2, Bdnf, Becn1, Bend4, Bend7, Best1, Bet1l, Bfar, Bfsp1, Bglap2, Bhlhe22, Bhmt, Bicc1,
Bicd1, Bicd2, Bicdl1, Bid, Bik, Bin3, Birc3, Birc6, Blmh, Blnk, Bloc1s1, Bltp1, Bltp3a, Blvrb, Blzf1, Bmal2, Bmi1, Bmp5, Bmpr1a, Bmpr2, Bnc2, Bnip2, Bnip3l, Bnip5, Bnipl,
Bod1l, Bola1, Bola3, Boll, Borcs8, Bpifa3, Bpifa6, Bpifb3, Bpifb9b, Bpifc, Bptf, Braf, Brap, Brca1, Brca2, Brcc3, Brd3, Brd7, Brd8, Bri3, Brix1, Brk1, Brpf1, Brpf3, Brsk2,
Brwd1, Bsdc1, Bsg, Bsnd, Btbd16, Btbd19, Btbd2, Btbd3, Btbd8, Btf3l4, Btg1, Btg4, Btk, Btn1a1, Btn2a2, Btnl1, Btnl2, Bud23, Bud31, C1qtnf2, C1qtnf3, C1qtnf6, C1qtnf7, C2, C2cd2l,
C2cd3, C2cd4c, C3ar1, C5ar2, C7, C87977, C8a, C8b, C9, Ca11, Ca12, Ca13, Ca14, Ca4, Ca7, Ca9, Cab39, Cables1, Cables2, Cabp5, Cabp7, Cacfd1, Cachd1, Cacna1a, Cacna1b,
Cacna1c, Cacna1d, Cacna1g, Cacna2d2, Cacna2d3, Cacna2d4, Cacnb2, Cacng3, Cacng5, Cad, Cadps2, Calcoco1, Calcoco2, Cald1, Calhm2, Calhm5, Calm1, Calm2, Calm3, Calr, Calu, Caly, Camk1, Camk2a, Camk2d,
Camkk2, Camkmt, Camkv, Camsap2, Canx, Cap1, Capn1, Capn13, Capn2, Capn5, Capn9, Capns1, Capns2, Caprin1, Caprin2, Caps2, Capsl, Capza1, Capza2, Capzb, Card10, Card9, Carf, Carmil1, Cars1,
Casc3, Cask, Casp2, Casp3, Casp6, Casz1, Catip, Catsper2, Catsperd, Catspere2, Catsperg1, Catsperg2, Catsperz, Cbfa2t2, Cbfa2t3, Cbfb, Cbr4, Cbx1, Cbx7, Cc2d1b, Ccar2, Ccdc107, Ccdc110, Ccdc117, Ccdc124,
Ccdc13, Ccdc136, Ccdc138, Ccdc141, Ccdc146, Ccdc148, Ccdc152, Ccdc162, Ccdc171, Ccdc174, Ccdc175, Ccdc178, Ccdc18, Ccdc180, Ccdc185, Ccdc186, Ccdc187, Ccdc191, Ccdc192, Ccdc196, Ccdc24, Ccdc27, Ccdc28b, Ccdc30, Ccdc33,
Ccdc34, Ccdc40, Ccdc47, Ccdc51, Ccdc60, Ccdc70, Ccdc71, Ccdc77, Ccdc7a, Ccdc7b, Ccdc8, Ccdc85a, Ccdc87, Ccdc88c, Ccdc9, Ccdc97, Cchcr1, Cck, Ccl24, Ccl25, Ccn2, Ccn4, Ccn5, Ccnb1, Ccnb2,
Ccnd1, Ccnd2, Ccndbp1, Ccne2, Ccnh, Ccni, Ccnl1, Ccnt1, Ccnyl1, Ccp110, Ccr2, Ccr4, Ccr9, Ccsap, Ccser1, Ccser2, Cct4, Cct6b, Cct8, Cd101, Cd14, Cd163, Cd1d2, Cd200, Cd209a,
Cd22, Cd247, Cd276, Cd300a, Cd300c, Cd300ld3, Cd300lg, Cd302, Cd36, Cd47, Cd55, Cd59b, Cd63, Cd69, Cd7, Cd70, Cd80, Cd81, Cd83, Cda, Cdan1, Cdc123, Cdc14a, Cdc14b, Cdc16,
Cdc20b, Cdc23, Cdc25a, Cdc42bpa, Cdc5l, Cdc7, Cdca7l, Cdcp1, Cdh11, Cdh2, Cdh22, Cdh23, Cdh4, Cdh7, Cdh8, Cdip1, Cdk1, Cdk11b, Cdk12, Cdk14, Cdk4, Cdk5, Cdk5r2, Cdk5rap3, Cdk8,
Cdk9, Cdkl2, Cdkl3, Cdkl5, Cdkn1a, Cdkn2a, Cdnf, Cdo1, Cdon, Cdrt4, Cds2, Cdsn, Cdv3, Cdx1, Cdyl, Cebpe, Cebpz, Cel, Cela1, Cela2a, Celf1, Celf2, Celf6, Celsr3, Cenpe,
Cenpf, Cenpk, Cenpn, Cenpo, Cenpq, Cenps, Cenpu, Cenpv, Cenpw, Cep104, Cep112, Cep128, Cep170, Cep19, Cep20, Cep250, Cep295, Cep350, Cep41, Cep57, Cep63, Cep68, Cep76, Cep78, Cep85,
Cep89, Cep95, Cerk, Cers1, Cers2, Cers3, Cers6, Ces1d, Ces1e, Ces2c, Ces2f, Ces2h, Ces3b, Ces4a, Cfap100, Cfap126, Cfap157, Cfap161, Cfap298, Cfap36, Cfap410, Cfap53, Cfap54, Cfap61, Cfap69,
Cfap70, Cfap74, Cfap97, Cfap97d1, Cfb, Cfh, Cflar, Cftr, Cgrrf1, Chac2, Chaf1b, Champ1, Chchd3, Chchd7, Chd1, Chd1l, Chd2, Chd4, Chd6, Chd8, Chdh, Chek2, Chfr, Chi3l1, Chid1,
Chil3, Chil4, Chil6, Chkb, Chm, Chml, Chmp3, Chmp6, Chn1, Chn2, Chpt1, Chrd, Chrdl2, Chrm2, Chrna9, Chrnb1, Chrnb4, Chst1, Chst12, Chtf8, Chuk, Ciapin1, Ciart, Cib1, Cib2,
Cib4, Cibar2, Cic, Cilk1, Cilp2, Cimap1a, Cimap3, Cimip2b, Cimip4, Cip2a, Cipc, Cirbp, Ciroz, Cisd1, Cisd3, Cish, Cited2, Ciz1, Cklf, Ckmt1, Cks1brt, Clasp1, Clca1, Clca2, Clca3a2,
Clca4b, Clcn2, Clcn3, Clcn6, Clcn7, Clcnka, Clcnkb, Cldn11, Cldn14, Cldn16, Cldn23, Cldn34d, Cldn7, Clec10a, Clec12a, Clec16a, Clec18a, Clec2d, Clec2h, Clec2i, Clec3a, Clec4a2, Clec4b2, Clec4g, Clec4n,
Clec9a, Clhc1, Clic3, Clic5, Clip1, Clip3, Clk1, Clk2, Clk3, Clk4, Cln3, Cln8, Clnk, Clp1, Clpb, Clptm1, Clpx, Clrn3, Clspn, Clstn1, Clstn3, Cltb, Cltc, Cluh, Cmas,
Cmc2, Cmklr1, Cmklr2, Cmss1, Cmtr1, Cmtr2, Cmya5, CN725425, Cnbd2, Cnbp, Cngb1, Cnih2, Cnih4, Cnksr1, Cnmd, Cnn3, Cnnm3, Cnot11, Cnot12, Cnot3, Cnot4, Cnot6, Cnot7, Cnot8, Cnot9,
Cnpy3, Cnpy4, Cnr2, Cntd1, Cntln, Cntn2, Cntnap2, Cntnap3, Cntnap4, Cntnap5b, Cntnap5c, Cntrl, Coa3, Coa7, Coa8, Cobl, Cog1, Cog2, Cog4, Cog8, Coil, Col13a1, Col15a1, Col16a1, Col1a1,
Col25a1, Col26a1, Col27a1, Col3a1, Col4a2, Col4a3, Col4a5, Col4a6, Col6a3, Col7a1, Col8a2, Col9a1, Col9a3, Commd1, Commd7, Commd8, Comp, Comt, Cop1, Copa, Cope, Copg1, Coprs, Cops3, Cops7b,
Cops8, Cops9, Coq2, Coq6, Coq8a, Coq9, Coro1c, Coro2a, Coro2b, Coro7, Cox16, Cox17, Cox18, Cox19, Cox4i1, Cox4i2, Cox7a1, Cox7a2, Cox8b, Cox8c, Cp, Cpa2, Cpa5, Cpa6, Cpb1,
Cpb2, Cpd, Cpeb3, Cpeb4, Cped1, Cplane1, Cplane2, Cplx2, Cpne1, Cpne2, Cpne5, Cpne9, Cpsf1, Cpsf3, Cpsf4, Cpsf4l, Cpsf7, Cpt1b, Cpt2, Cpxcr1, Cr1l, Cr2, Crabp2, Cracd, Cramp1,
Crat, Crb1, Crb2, Creb1, Creb3l4, Crebrf, Crebzf, Creg1, Crip1, Crip2, Crip3, Crispld1, Crlf1, Crlf3, Crls1, Crot, Crp, Crtap, Crtc1, Crxos, Cryba1, Crygc, Crygd, Cryge, Crygf,
Cryz, Cs, Csad, Csdc2, Csde1, Cse1l, Csf2, Csf2ra, Csf3r, Csgalnact2, Csmd2, Csmd3, Csn1s1, Csn1s2a, Csn3, Csnk1d, Csnk1e, Csnk1g2, Csnk2a2, Csnk2a2ip, Cspg4b, Cspg5, Cspp1, Csrnp3, Csrp3,
Cst5, Cstdc2, Ct45a, Ctbp2, Ctdnep1, Ctdsp1, Ctdspl, Ctdspl2, Ctf1, Ctf2, Ctla2b, Ctla4, Ctnnal1, Ctnnb1, Ctnnbip1, Ctnnd1, Ctns, Ctps1, Ctps2, Ctrb1, Ctrl, Ctsa, Ctsf, Ctsg, Ctsh,
Ctsj, Ctss, Cttn, Cttnbp2, Ctu1, Ctxn2, Ctxn3, Ctxnd1, Cubn, Cuedc1, Cul2, Cul4a, Cul5, Cul9, Cutal, Cux2, Cwc22, Cwh43, Cx3cl1, Cxcl10, Cxcl9, Cxcr1, Cxcr5, Cxxc1, Cxxc4,
Cyb561, Cyb5a, Cyb5d2, Cyb5r2, Cyb5r3, Cyb5r4, Cyb5rl, Cyc1, Cycs, Cyct, Cyfip2, Cyhr1, Cylc2, Cyld, Cyp11a1, Cyp17a1, Cyp19a1, Cyp2c40, Cyp2c65, Cyp2c66, Cyp2f2, Cyp2j12, Cyp2j13, Cyp2r1, Cyp2s1,
Cyp3a25, Cyp46a1, Cyp4a10, Cyp4a12a, Cyp4a29, Cyp4a30b, Cyp4a31, Cyp4a32, Cyp4f17, Cyp4f37, Cyp51, Cyp7b1, Cyren, Cyria, Cystm1, Cyth2, Cyth3, Cytip, D130043K22Rik, D16Ertd472e, D2hgdh, D430041D05Rik, D6Ertd527e, D7Ertd443e, D830039M14Rik,
D930020B18Rik, Dab1, Dab2, Dab2ip, Dact1, Dact2, Dag1, Dalrd3, Dap, Dap3, Dapp1, Dars2, Dazap1, Dbi, Dbil5, Dbndd1, Dbndd2, Dbr1, Dbt, Dcaf1, Dcaf10, Dcaf11, Dcaf5, Dcaf6, Dcakd,
Dcbld2, Dcdc2c, Dchs1, Dclk1, Dclk2, Dclre1a, Dclre1b, Dclre1c, Dcn, Dcp1b, Dcp2, Dcph1, Dcps, Dcst1, Dcstamp, Dctd, Dctn2, Dctn5, Dctn6, Dcun1d1, Dcun1d2, Ddah2, Ddc, Ddhd1, Ddi2,
Ddrgk1, Ddx19b, Ddx25, Ddx28, Ddx39a, Ddx39b, Ddx42, Ddx43, Ddx46, Ddx47, Ddx51, Ddx54, Ddx55, Ddx59, Ddx6, Decr2, Def8, Defb11, Defb13, Defb14, Defb15, Defb18, Defb19, Defb2, Defb23,
Defb25, Defb34, Defb38, Defb39, Defb4, Defb40, Defb46, Defb52, Defb6, Degs1, Dele1, Dennd10, Dennd1b, Dennd1c, Dennd2c, Dennd4b, Dennd5a, Dennd5b, Denr, Depdc5, Depdc7, Deptor, Derl2, Derpc, Des,
Desi1, Desi2, Det1, Dgat1, Dgcr6, Dgkd, Dgke, Dgkh, Dgkz, Dhdh, Dhodh, Dhps, Dhrs2, Dhrs9, Dhtkd1, Dhx15, Dhx16, Dhx32, Dhx33, Dhx34, Dhx35, Dhx36, Dhx37, Dhx58, Dhx8,
Dhx9, Diablo, Diaph1, Dip2a, Dip2b, Dipk1b, Dipk1c, Dis3l, Dis3l2, Disc1, Disp3, Dixdc1, Dkc1, Dlat, Dlc1, Dld, Dleu7, Dlg1, Dlg2, Dlg3, Dlg4, Dlgap1, Dlgap2, Dlgap3, Dlgap4,
Dlgap5, Dll4, Dlx2, Dmac1, Dmac2, Dmbx1, Dmpk, Dmrtb1, Dmtf1, Dmxl1, Dmxl2, Dna2, Dnaaf11, Dnaaf2, Dnaaf6, Dnah10, Dnah12, Dnah14, Dnah17, Dnah2, Dnah5, Dnah6, Dnah7b, Dnah8, Dnah9,
Dnai2, Dnai7, Dnajb1, Dnajb11, Dnajb13, Dnajb2, Dnajb6, Dnajb7, Dnajb8, Dnajc1, Dnajc10, Dnajc13, Dnajc16, Dnajc2, Dnajc21, Dnajc24, Dnajc5b, Dnajc5g, Dnajc7, Dnajc8, Dnal1, Dnal4, Dnd1, Dner, Dnhd1,
Dnm1, Dnm2, Dnm3, Dnmbp, Dnmt3a, Dnmt3b, Dnmt3l, Dnph1, Dntt, Doc2b, Dock1, Dock10, Dock2, Dock3, Dock5, Dock7, Dock9, Dohh, Dok2, Dok7, Donson, Dop1a, Dot1l, Dpep2, Dpf2,
Dpf3, Dph1, Dpm1, Dpm2, Dpp4, Dpp6, Dpp7, Dppa1, Dpy19l1, Dpy19l3, Dpys, Dpysl3, Dpysl5, Dram2, Drc1, Drc10, Drc11, Drc2, Drc8, Drd1, Drg1, Drg2, Drosha, Dscam, Dscc1,
Dsel, Dsg1a, Dsg2, Dsn1, Dst, Dstyk, Dtnb, Dtx2, Dtymk, Duox2, Duoxa1, Dus1l, Dus2, Dusp1, Dusp11, Dusp12, Dusp13, Dusp15, Dusp22, Dusp26, Dusp3, Dusp7, Dusp8, Dux, Duxf3,
Dynap, Dync1h1, Dync1i2, Dync1li1, Dynlrb1, Dynlt4, Dynlt5, Dysf, Dzank1, Dzip1l, Dzip3, E130114P18Rik, E2f4, E2f5, E330034G19Rik, E4f1, Eapp, Ebf3, Ebpl, Ece1, Ece2, Echdc2, Echdc3, Ecm1, Ect2,
Edc3, Edc4, Eddm13, Eddm3b, Edem2, Edf1, Ednra, Ednrb, Eed, Eef1a1, Eef1akmt4, Eef1d, Eef1g, Eef2k, Eepd1, Efcab14, Efcab15, Efcab3, Efcab5, Efcab6, Efcab7, Efcab9, Efemp1, Efna2, Efna4,
Efnb2, Efr3a, Eftud2, Egf, Egfl7, Egln2, Ehbp1, Ehd4, Ehf, Ehhadh, Ehmt1, Ehmt2, Eif1, Eif2ak2, Eif2b2, Eif2b3, Eif2b4, Eif2d, Eif2s2, Eif3c, Eif3g, Eif3l, Eif4a1, Eif4a3, Eif4enif1,
Eif4g1, Eif4g2, Eif4g3, Eif4h, Eif5b, Elac2, Elavl1, Elavl2, Elavl4, Elf2, Elmo2, Elmod1, Elmod2, Elmod3, Eln, Elobl, Eloc, Elof1, Elovl5, Elovl7, Elp4, Elp5, Elp6, Emc3, Emid1,
Emilin1, Eml6, Emx1, Emx2, Enah, Endov, Eng, Enkd1, Enkur, Eno1, Eno3, Enoph1, Enpep, Enpp1, Enpp2, Enpp4, Entpd5, Entpd7, Entr1, Entrep1, Entrep2, Entrep3, Eogt, Eomes, Ep400,
Epb41, Epb41l1, Epb41l4b, Epha2, Epha5, Epha7, Ephb2, Ephb3, Ephx1, Ephx2, Epm2aip1, Epn1, Epn2, Epn3, Epo, Eppin, Eps15, Eps8l3, Epx, Epyc, Eral1, Erbb2, Erbb3, Erbb4, Erc1,
Erc2, Ercc1, Ercc2, Ercc5, Ereg, Erfe, Erg28, Ergic1, Ergic2, Ergic3, Erh, Eri1, Eri2, Eri3, Erich1, Erich4, Ermp1, Ern1, Ern2, Erv3, Esam, Esco2, Esd, Esp31, Esp36,
Esr1, Esrp1, Esrrb, Esyt3, Etf1, Etfbkmt, Etl4, Etnk2, Etnppl, Etv6, Eva1c, Evc, Evc2, Evi2b, Evi5, Evi5l, Evx1, Ewsr1, Exo1, Exoc1, Exoc2, Exoc3l, Exoc3l2, Exoc4, Exoc5,
Exoc8, Exosc10, Exosc2, Exosc9, Exph5, Ext2, Eya2, Eya3, Ezh1, F10, F11, F11r, F12, F2rl2, F3, F7, F830016B08Rik, Faap24, Fabp12, Fabp3, Fabp4, Fabp7, Faf2, Fah, Faim,
Fam107a, Fam107b, Fam110b, Fam110c, Fam111a, Fam117b, Fam124b, Fam131c, Fam133b, Fam135a, Fam13a, Fam13b, Fam149a, Fam161b, Fam167b, Fam168a, Fam169b, Fam178b, Fam184a, Fam185a, Fam193a, Fam209, Fam20a, Fam20b, Fam216a,
Fam216b, Fam217b, Fam221a, Fam229a, Fam229b, Fam234a, Fam234b, Fam237b, Fam240a, Fam240b, Fam241b, Fam3b, Fam43a, Fam47e, Fam50a, Fam53a, Fam53b, Fam53c, Fam76b, Fam78a, Fam8a1, Fam98b, Fanca, Fancc, Fancd2,
Fance, Fancg, Fancl, Fap, Far1, Far2, Farp1, Farp2, Farsa, Farsb, Fasl, Fasn, Fastk, Fastkd5, Fat1, Fat2, Fbf1, Fbh1, Fblim1, Fbln5, Fbxl13, Fbxl20, Fbxl3, Fbxl5, Fbxl7,
Fbxo10, Fbxo17, Fbxo2, Fbxo21, Fbxo27, Fbxo28, Fbxo30, Fbxo31, Fbxo33, Fbxo34, Fbxo36, Fbxo42, Fbxo44, Fbxo46, Fbxo7, Fbxo9, Fbxw10, Fbxw13, Fbxw16, Fbxw19, Fbxw2, Fbxw21, Fbxw24, Fbxw27, Fbxw28,
Fbxw9, Fcer1g, Fcgbp, Fcgr2b, Fcgrt, Fcho1, Fchsd2, Fcna, Fcor, Fcrl1, Fcrl2, Fcrl5, Fcrla, Fdft1, Fdxacb1, Fer, Fer1l4, Fermt1, Ferry3, Fez1, Ffar3, Fgd3, Fgd4, Fgf12, Fgf20,
Fgfbp3, Fgfr1, Fgfr1op2, Fgfr2, Fgfr3, Fgg, Fggy, Fgr, Fh1, Fhad1, Fhdc1, Fhip1b, Fhit, Fhl1, Fhl5, Fhod1, Fibin, Fibp, Fignl1, Filip1l, Fiz1, Fkbp10, Fkbp14, Fkbp15, Fkbp5,
Fkbp8, Fkbp9, Fktn, Flad1, Flcn, Flii, Flna, Flnb, Flot1, Flot2, Flt1, Flt3l, Flvcr1, Fmn1, Fmn2, Fmnl1, Fmnl3, Fmo1, Fmo2, Fmo6, Fn1, Fn3krp, Fnbp1, Fnbp1l, Fnbp4,
Fndc1, Fndc10, Fndc3a, Fndc3b, Fndc3c1, Fndc4, Fnip1, Fnip2, Focad, Folr1, Fos, Foxa2, Foxc1, Foxd2, Foxi3, Foxj2, Foxj3, Foxk2, Foxm1, Foxn3, Foxo3, Foxp1, Foxp2, Foxp4, Foxred1,
Fpgs, Fpr1, Fras1, Frem2, Frem3, Frg1, Frg2f1, Frmd3, Frmd4a, Frmd5, Frmd8, Frrs1l, Frs3, Fry, Fryl, Fscb, Fscn1, Fscn2, Fsd1l, Fsip2, Fstl1, Ftl1, Ftl1-ps1, Fto, Ftsj3,
Fubp1, Fuom, Furin, Fus, Fut10, Fut2b, Fut4, Fut7, Fuz, Fxr1, Fyb1, Fyn, Fyttd1, Fzd1, Fzd3, G2e3, G6pc2, G6pc3, G6pd2, Gaa, Gab1, Gabarapl1, Gabarapl2, Gabbr1, Gabpa,
Gabra5, Gabra6, Gad2, Gadd45a, Gadl1, Gak, Gal, Gal3st1, Gal3st4, Galk2, Galnt1, Galnt11, Galnt15, Galnt16, Galnt18, Galnt6, Galnt7, Ganab, Ganc, Gapdhs, Gapvd1, Gar1, Garem2, Garin5a, Garin5b,
Garnl3, Gas2, Gas7, Gask1a, Gask1b, Gata3, Gata4, Gatad2b, Gatd1, Gba1, Gba2, Gbe1, Gbp11, Gbp5, Gbp6, Gbp8, Gbx1, Gcc1, Gcc2, Gcdh, Gcfc2, Gcg, Gchfr, Gck, Gclm,
Gcm1, Gcm2, Gcnt4, Gcsh, Gda, Gdap1, Gdap1l1, Gdf1, Gdf15, Gdf3, Gdf7, Gdf9, Gdi1, Gdnf, Gdpd3, Gdpd4, Gem, Gemin7, Get1, Get4, Gfm1, Gfm2, Gfra4, Gfus, Gfy,
Gga2, Ggct, Ggnbp2, Ggt1, Ggta1, Ghr, Ghrh, Ghsr, Gigyf1, Gigyf2, Gimap5, Gimap6, Gimd1, Ginm1, Gins2, Gins3, Gip, Gipc1, Gipc2, Git1, Git2, Gja3, Gja4, Gja8, Gjc1,
Gk2, Gk5, Glb1l, Glcci1, Glipr2, Glis3, Glp1r, Glp2r, Glrb, Glrx, Glrx2, Glrx3, Gls, Glt8d2, Glud1, Glul, Glyat, Gm10032, Gm10188, Gm10192, Gm10203, Gm10217, Gm10234, Gm10271, Gm10283,
Gm10300, Gm10309, Gm10337, Gm10401, Gm10542, Gm10643, Gm10645, Gm10654, Gm10663, Gm10715, Gm10717, Gm10718, Gm10719, Gm10720, Gm10722, Gm10735, Gm10775, Gm10778, Gm10797, Gm10800, Gm10801, Gm10842, Gm10912, Gm10941, Gm11027,
Gm11037, Gm11077, Gm11084, Gm11099, Gm11168, Gm11541, Gm11733, Gm11983, Gm12185, Gm12353, Gm128, Gm13283, Gm1330, Gm13539, Gm14190, Gm14325, Gm14399, Gm14443, Gm14496, Gm1553, Gm15737, Gm16253, Gm16503, Gm17087, Gm17268,
Gm17416, Gm17472, Gm17542, Gm17617, Gm19684, Gm20390, Gm20422, Gm20481, Gm20538, Gm20547, Gm20604, Gm20661, Gm20695, Gm20715, Gm20830, Gm21738, Gm21834, Gm21886, Gm21958, Gm21981, Gm21992, Gm2381, Gm26566, Gm266, Gm26620
